microRNA set: mir-3471
Organism: Mus musculus
Source: miEAA, miRBase Family precursor

microRNAs (2):
- mmu-mir-3471-1
- mmu-mir-3471-2
